MPT_INCREASED_HEMANGIOSARCOMA_INCIDENCE
Mus musculus, MSigDB 2026.2.Mm, tumour phenotype ontology

higher than normal incidence of a malignant tumor characterized by rapidly proliferating, extensively infiltrating, anaplastic cells derived from blood vessels and appear as irregular blood-filled or lumpy sacs that are typically filled with blood; rupture of the tumor can cause rapid death from bleeding

Exact source: MP:0003667

Members (26):
Fdxr, Mad1l1, Foxo3, Tnk1, Rbm38, Prdx1, Flt3, Cdkn2c, Cdkn2a, Pinx1, Tsc1, Htatip2, Bub1b, Msh2, Atad5, Met, Trp53, Tsc2, Cdkn1a, Ptch1, Kras, Prkar1a, Prdm2, Trp73, Tusc2,
Trp53bp2
